Organism: Danio rerio
Source: FishEnrichr library GO Biological Process 2018
Set type: genes annotated to a Gene Ontology biological process

Genes (16):
- lhfpl5a (LHFPL tetraspan subfamily member 5a)
- myo7aa (myosin VIIAa)
- cacna1da (calcium voltage-gated channel subunit alpha1 Da)
- cdh23 (cadherin related 23)
- pcdh15a (protocadherin-related 15a)
- pkd1b (polycystic kidney disease 1b)
- tomt (transmembrane O-methyltransferase)
- trpa1b (transient receptor potential cation channel, subfamily A, member 1b)
- pkd2l1 (polycystic kidney disease 2-like 1)
- pkd1l2a (polycystic kidney disease 1 like 2a)
- si:dkey-11f4
- ap1b1 (adaptor related protein complex 1 subunit beta 1)
- trpa1a (transient receptor potential cation channel, subfamily A, member 1a)
- pkd2 (polycystic kidney disease 2)
- myo6b (myosin VIb)
- piezo1 (piezo type mechanosensitive ion channel component 1 (Er blood group))

Gene set: detection of mechanical stimulus (GO:0050982)
